microRNA set: GNL2
Species: Homo sapiens
Database: miEAA, NPInter mature

microRNAs (3):
hsa-miR-376a-3p, hsa-miR-376b-3p, hsa-miR-877-3p
